Organism: Homo sapiens
Source: Enrichr library BioPlex 2017
Set type: proteins that physically interact with the named protein or belong to its complex
Resource: http://bioplex.hms.harvard.edu/

Genes (10):
- ADGRG5 (adhesion G protein-coupled receptor G5)
- ATP1B3 (ATPase Na+/K+ transporting subunit beta 3)
- ATP2A3 (ATPase sarcoplasmic/endoplasmic reticulum Ca2+ transporting 3)
- ATP2B2 (ATPase plasma membrane Ca2+ transporting 2)
- HTR3A (5-hydroxytryptamine receptor 3A)
- HTR3C (5-hydroxytryptamine receptor 3C)
- LPAR1 (lysophosphatidic acid receptor 1)
- POTEI (POTE ankyrin domain family member I)
- PTH1R (parathyroid hormone 1 receptor)
- UPK1A (uroplakin 1A)

Gene set: PIGO
